Organism: Mus musculus
Source: Gene Ontology annotations
Aspect: molecular function
Evidence codes: IBA biological aspect of ancestor; IDA direct assay; IEA electronic annotation; IMP mutant phenotype; ISO sequence orthology; ISS sequence or structural similarity

Genes annotated directly (14):
- Slc26a4 (solute carrier family 26, member 4): enables, IMP PMID:11274445; IDA PMID:18565999; IBA; ISO
- Slc26a3 (solute carrier family 26, member 3): enables, IDA PMID:10428871; IDA PMID:21976599; IBA; IEA; 1 more
- Slc4a2 (solute carrier family 4 (anion exchanger), member 2): enables, IDA PMID:12958022; IMP PMID:23341620; IDA PMID:2371270; IMP PMID:24515893; 3 more
- Slc26a2 (solute carrier family 26 (sulfate transporter), member 2): enables, IBA
- Slc26a5 (solute carrier family 26, member 5): enables, ISS; IBA; ISO; IEA
- Slc26a6 (solute carrier family 26, member 6): enables, IDA PMID:11842009; IDA PMID:12119287; IDA PMID:16606687; IDA PMID:17170027; 7 more
- Slc26a9 (solute carrier family 26, member 9): enables, IDA PMID:15800055; IBA
- Slc4a1 (solute carrier family 4 (anion exchanger), member 1): enables, IMP PMID:17409310; IMP (occurs in kidney outer medulla collecting duct intercalated cell) PMID:17409310; ISS; IBA; 2 more
- Slc4a3 (solute carrier family 4 (anion exchanger), member 3): enables, IDA PMID:2686841; IBA; ISO; IEA
- Slc26a8 (solute carrier family 26, member 8): enables, IBA
- Slc26a11 (solute carrier family 26, member 11): enables, IDA PMID:21716257
- Slc4a9 (solute carrier family 4, sodium bicarbonate cotransporter, member 9): enables, IMP PMID:25745107; ISS; ISO; IEA
- Slc26a1 (solute carrier family 26 (sulfate transporter), member 1): enables, IBA
- Slc26a7 (solute carrier family 26, member 7): enables, IDA PMID:12736153; IMP PMID:19723628; IBA; IEA; 1 more

Further genes annotated to more specific terms (2):
Slc4a10, Slc4a8

GO term: chloride:bicarbonate antiporter activity
Enables the transfer of a solute or solutes from one side of a membrane to the other according to the reaction: chloride(in) + HCO3-(out) = chloride(out) + HCO3-(in).
Identifier: GO:0140900
Synonyms: bicarbonate:chloride antiporter activity; chloride:hydrogencarbonate antiporter activity
Parent terms: is a solute:inorganic anion antiporter activity; is a chloride transmembrane transporter activity; is a bicarbonate:monoatomic anion antiporter activity
Child terms with annotated genes: sodium,bicarbonate:chloride antiporter activity (3)
